Organism: Homo sapiens
Source: Harmonizome dataset HMDB Metabolites of Enzymes
Set type: metabolite
Association: protein-metabolite associations by manual literature curation
Measurement: association by literature curation

Genes (34):
APOA1 APOA4 APOA5 APOB APOC3 APOE CD36 CEL CES1 CETP CPT1A CPT1B CPT2 DGAT1 DGAT2 LIPA LIPC LIPE LIPF LIPG LPL MGLL MOGAT1 MOGAT2 MOGAT3
MTTP P4HB PLB1 PNLIP PNLIPRP1 PNLIPRP2 PNPLA3 PNPLA4 SLC27A1

Set: TG(16:0/20:5(5Z,8Z,11Z,14Z,17Z)/18:4(6Z,9Z,12Z,15Z))
Link: http://www.hmdb.ca/metabolites/HMDB44579
